PMC10610897__F7
Homo sapiens, Harmonizome dataset PFOCR Pathway Figure Associations 2024

Interaction network of genes and co-expressed lncRNAs involved in IAV replication regulation in MDCK cells (Pathway Figure Optical Character Recognition, )

Study: PMC10610897
Link: https://pfocr.wikipathways.org/figures/PMC10610897__F7.html
Set type: pathway
Association: protein-pathway associations extracted from figures in published literature
Measurement: association by literature curation

Genes (9):
- RSAD2 (radical S-adenosyl methionine domain containing 2)
- TYK2 (tyrosine kinase 2)
- HCLS1 (hematopoietic cell-specific Lyn substrate 1)
- STAT1 (signal transducer and activator of transcription 1)
- HAX1 (HCLS1 associated protein X-1)
- CLDN1 (claudin 1)
- JAK1 (Janus kinase 1)
- IRF9 (interferon regulatory factor 9)
- JAK2 (Janus kinase 2)
